CHEK1 (checkpoint kinase 1)
Homo sapiens, KEA3, prePPI library

Content: binding partners predicted by PrePPI

Interacting proteins (1395):
CRK, KPNA2, FUS, WEE2, DSN1, KIF2C, CCNYL1, SPIN4, PRKAR2A, TNKS, CENPA, NSMCE2, LIN9, MIF, THAP12, ITK, ILF3, HSPA14, XRCC6, SOCS3, POT1, RAE1, STK35, CCNJ, RBM17,
CCT2, ING5, GIT2, PRKAA1, FEM1B, DR1, DDX11, INTS13, RTN4, CDK1, NCAPD2, MAU2, TICRR, ATG5, KIN, SF3B3, TRAF4, CELF1, SYK, DUT, ECT2, UBE2B, SMAD2, GRK4, PAK6,
XIAP, UQCC2, KLHDC3, HDAC2, NEK4, YEATS4, CKS2, ATP6V1D, ACVR2B, CNOT9, NEK2, AKT1, DEK, HASPIN, OSTF1, BCL3, TDP1, USP44, HSPA2, APP, PEMT, PDGFRA, CEP43, OVOL1, CENPF,
PEBP1, PKM, PRKCI, TFDP1, RFC1, YES1, CHEK2, CIAO1, HAUS1, CDK16, NPM2, MYO3B, FSBP, CABLES1, KIF23, TK1, ENY2, SYCP1, PARP1, KIF2A, VAV3, NUP107, DSCC1, MEN1, SPC24,
ROCK1, MAPKBP1, TOP1, NUDCD1, DAZAP1, SUZ12, GNA13, GAS2L3, CLASP2, CASK, PLK3, MAP3K2, PRKAR2B, HIPK2, UIMC1, ANAPC5, SUV39H1, PES1, PAICS, MNAT1, PRDX3, EIF4A3, GTF2H1, KPNB1, NTHL1,
CNPPD1, DMPK, HMGB3, ORC2, PNCK, LATS2, NEK1, BCAP31, CDK13, ERCC6L, CDCA8, TRIB3, CCNC, CSK, MBD4, SGO2, CPEB1, TLK1, WEE1, DTL, PRKDC, KAT2B, CCNA1, CLSPN, SSRP1,
SKIC8, ABL1, DLG1, CSNK2A1, PAK2, POLA2, PDCD10, NBN, PSMA7, CHRNA9, RINT1, UBR5, SRBD1, PTPN11, YWHAZ, PBK, VCAM1, CAMK1G, YWHAB, COQ8A, KIF18A, COPS4, HNRNPM, WDR4, UTP14C,
DUSP12, CDC42BPG, MAD1L1, CAMK2D, COPB1, DCAF13, NCK1, TWNK, PDPK2P, APTX, ACAP2, RAD54B, TSSK6, CCNT1, SRPK1, BARD1, ABCD3, KHDRBS1, TPX2, PINX1, ATP23, CEP57, TGFBR1, GMNN, PCNA,
NRAS, CHFR, VAX1, ABI1, TRRAP, PKN3, MMS19, CDCA3, TEX15, MLST8, ADAM10, SIK3, RAG1, PIM2, PIM3, HACE1, ULK2, PSMG2, CCT5, YWHAQ, RACGAP1, OSGIN2, MASTL, MCM3, STK32B,
INTS7, RXRA, NEK10, BCL2L1, MAPK4, PARD3, TSSK3, SNRK, UHRF2, ZC3HC1, NUDC, MAP2K5, WDR20, PSMB2, ADCY3, TRIM28, PRKG2, RBM14, CANX, GTF2H2C, MARK2, PSMC3IP, RBM7, MAPK14, CAD,
PRKAA2, CCNA2, DYRK3, FRK, NOL8, DDB1, AGAP3, STK38L, CDC25A, RAP2C, HSP90B1, USP1, RHNO1, CDC23, KAT5, WDR70, STK25, MAP3K19, SLX1A, FER, RFC3, ATM, USP7, MAP3K5, FBXO45,
PTBP1, MDM4, POC1A, LATS1, CUL1, INSR, CDK6, UBE2I, PRKCG, REC8, HAUS8, FEM1C, DCLRE1B, CORO1C, CDKN1A, MIS18BP1, CASP7, TP73, TRIP13, XRCC5, NAP1L1, JUN, BRAF, PRKCH, SBK1,
RAD51, RBM45, FGFR3, MAP3K12, CDK19, NEK11, PBRM1, RBL1, KDM1A, PTBP2, SNW1, APEX1, UHRF1, STK11, CASP8AP2, ASF1B, HMMR, PKMYT1, STAG3, ACAP1, NEIL3, SPRTN, EPHB2, PRKCD, DHX37,
CUL3, TRMT112, H2BC14, HORMAD1, AGFG1, WDR36, FGFR1, TIPIN, PRKAR1B, POLR2B, TSSK2, CDC7, TOPBP1, RHOB, CD28, ACVR1C, SKAP2, IGBP1, MIS18A, SIN3A, TAB2, CLK2, EEF1E1, XPA, SUPT16H,
KIF20B, GRK2, HDAC6, CCNI, MLLT1, RYK, GTSE1, NCK2, NFKB1, SNRNP40, RAF1, NOP56, GFPT2, STK36, INTS3, UNG, PTPN3, CDC45, UHMK1, TOP2B, KNL1, CDC25B, MTBP, H3-3A, PDPK1,
RB1, SRSF3, FEN1, NEK7, FANCI, PHB2, UTP20, SEH1L, GRK1, STAG1, DNAJA2, MAP4K2, RPA2, E2F7, CDK5RAP1, H2AX, MAST2, GNAI2, MAPRE1, OIP5, AHCY, CDK5, ANP32B, ZWILCH, BTG3,
GNB4, PRIM1, CHERP, RPL24, SHC1, SPDL1, DNAJC2, ZFP42, STK24, RIF1, GABPA, FANCB, UBE2N, RAD23B, CDC25C, MAP2K6, HDAC3, BOP1, RPS6KC1, CTSC, HDAC1, EIF2S1, RAD1, PIM1, PSMD3,
MATK, MDM2, TP53BP2, GADD45A, NASP, ANAPC10, TAP2, SPO11, NUDT1, GINS4, SGK3, WDR77, CDKN3, WDHD1, CHAF1B, RHOT1, KIFC1, PDE3A, RPL27A, EZR, CACYBP, HAT1, DHX9, ANKMY2, CDKL5,
ANLN, WDR76, WDR12, ARAF, SLK, YWHAG, CCT8, NEK8, CCN2, CKS1B, NOTCH1, TFRC, TRAF7, FADS1, SRPRB, TAF5, BUB3, SMC3, CDCA7, GNB2, TRAF6, RHOA, LMTK1, TAOK3, ATP5PO,
MSH6, EIF2AK3, TLK2, GRAP, SCYL3, UBL5, DYRK1A, HTT, KIF22, TFAP4, STK16, STK33, KATNA1, POLE, TRIB1, FEM1A, ORC1, RIPK3, TAOK2, AAK1, CTSV, TUBB, SOCS2, EIF5A, CD2AP,
UBE2L3, U2AF1, NIFK, PARN, PKN2, PPP2R1A, CAMKV, SKA1, BRIP1, SQSTM1, CENPS, UBA1, STK26, HECW2, TBL3, PIWIL4, ORC6, SRSF2, MAP3K10, WDR48, MAP2K1, ILK, RAP2A, MDC1, WRNIP1,
LIG4, H2BC9, SIRT1, PTEN, UBR2, WDR3, MCM4, POLR3C, CSNK2A3, CASP3, ARPC2, CAND1, TERF1, ANAPC1, PPIA, RAD51C, BMPR1A, SOD1, ERBB2, YWHAE, ERRFI1, CHUK, UBC, RAD51D, ATR,
SUGT1, ACVRL1, AKT2, GTF2B, MSX1, INSRR, PSMD2, MORC3, ANAPC2, RECQL, EPHA4, CDC14B, TCF3, HSPA4, BCCIP, SMG5, CRKL, BCR, RRM1, RPS6, ATRIP, LIMK1, RCC1, SIK1, CENPE,
LMNB1, SMARCAD1, FBXO43, PHKG1, CILK1, AGAP1, UACA, LSM1, H2AC21, LRRK1, STX16, MYH9, XRCC2, ICMT, DNA2, TCEAL1, CCNB3, PRAG1, CDC42BPB, GRK3, CCNF, STK40, MAPK15, DAPK2, TGFBR2,
DCLK2, TNKS2, CDC42, EPHB4, UTP23, BMPR1B, MAP3K1, CAMKK2, CSE1L, ROCK2, PIK3CB, ACVR1B, AATF, NPHP1, PA2G4, ZW10, NUDT21, GRB2, CSNK1A1, RHOT2, PAK4, ADAM17, MAGOHB, SRP9, EXO1,
HLA-DRB5, STRADB, SUV39H2, CDK4, FANCM, CDK10, CEP164, EYA3, STK38, NONO, MAP3K3, CDC40, NDUFA9, MAPK9, CTNNB1, MAP3K6, CTCF, TIPRL, KNTC1, NRK, ATAD5, MCM2, CLK1, AGGF1, CEP76,
DCLK1, USP39, MAP4K1, INCENP, VAV2, SLC26A8, STRAP, NME1, PTBP3, HDGF, PIK3R4, BRCA2, SNX4, PDS5A, AIFM1, HSD17B10, EIF2AK1, MAGOH, PAK3, NUF2, RPS6KA3, BIRC5, HACD3, NABP1, PARP2,
SPEG, POLH, RAB27A, SMC5, TCP1, CCNB2, MSH5, PPP1CA, BRSK2, CABLES2, CHTF18, PPP2CA, MEPE, PTK2, HIPK3, PIWIL3, YBX3, XRCC4, H2AC4, CALU, SRPK2, NLK, POLD3, RNASEH2B, TIMELESS,
PLRG1, RIOK2, HNRNPD, PRMT7, MAPKAPK2, NIM1K, TARS1, CHAF1A, PAK1, SF3B2, STAT1, PRKACG, TTBK2, NDC80, BORA, KALRN, NEK6, BRCC3, HIRA, DMC1, GTF2F2, VRK2, FGFR2, SMU1, VRK1,
ROS1, SIK2, CEP55, MAP4K5, GAK, PPM1A, RAD52, SMC4, EIF2AK2, TSN, SRC, PXK, CCNK, PTTG1, CCT4, CDC5L, ACVR2A, EIF5AL1, GTF2H3, VSX2, PAK5, IRAK1, TTBK1, SCAP, MAEL,
RECQL5, SRF, RAD17, TCF7L2, CLK4, CUL5, OXSR1, CLK3, AAAS, DKC1, TDG, PSMD4, TOP1MT, ASPM, FLT3, FANCA, ROR2, STAT6, PRKD2, MAP3K20, HAUS6, CPAP, MOS, GRK7, PRKCB,
MARK3, SAE1, MAPK6, USP14, RIOK1, TBP, CDK5R2, HEXIM1, TEC, PLK1, CHEK1, HMGXB4, HMGB2, SGO1, MNS1, MADD, SRPK3, CCNG2, FANCE, RPS6KA6, RIOK3, LRRK2, NUMA1, TFG, PPM1G,
EP300, ASZ1, TAOK1, PSMD10, MAP3K8, USP22, NUAK1, SKA2, MYLK2, PTPN2, RNASEH1, TDRD1, E2F1, DCAF7, CALR, MAST1, GSPT1, RFWD3, CDC42BPA, SRMS, CHD1L, HIPK1, ING4, DDX3X, RPS6KA2,
ERN2, TMPO, RAC2, PSIP1, RBBP7, RPL37, MED1, UBE2S, CDK18, ZEB1, ITCH, TAF9, DBF4, PRKAB2, GSK3B, UBE2V2, DYRK2, KATNB1, NEDD1, DDIAS, RND3, SYCP2, CDC16, PRPF19, FKBP5,
ELAVL1, PHLDA3, AMHR2, HSPA5, ERCC3, FOXO4, RPA1, FYN, UBE2D3, STK17A, TPR, SLBP, CDT1, NOC4L, HSP90AB1, GNAS, STK3, YWHAH, OGA, GINS1, STK32A, SMC6, CCND3, AKT3, PASK,
DYNC1LI1, RPS6KA4, TOP3B, SMARCA4, RPS27L, CDKN2D, MAPK12, MAP2K2, GRWD1, ATF1, TONSL, CDKN2B, HNRNPR, CUL2, TBPL1, CCNE1, CDKN1B, MAPK8, PRKCZ, CDCA2, PTK6, NEK9, POLR1B, RAN, PRKAR1A,
CCND2, FZR1, CDK9, AURKB, EML4, MARK1, MUS81, RAD21, ADNP, RPS6KB1, MAP3K7, CTR9, MELK, CSNK2A2, RAC1, TNFAIP1, TERT, ELP2, POMK, RCOR1, CDC14A, SACK1D, FBXO6, GNAI3, MAD2L1,
RAD18, TOP3A, APC, LYN, RAD9A, DNMT1, GPS1, UTP4, PPP5C, CIT, NR2F2, RIPK1, CAMK1, MAPKAPK5, CDK12, FBXO5, RBM28, H2AZ2, PRKCE, INTS2, CDK11B, PLK4, AURKC, TBC1D31, TAX1BP3,
ERN1, CDKN2C, SASS6, SUMO3, SCYL1, SMARCB1, NPM1, PSMC3, ERBB4, RHOF, NOLC1, BUB1, GNAO1, SETMAR, PIWIL1, SFPQ, INPP5D, STRADA, TERF2, PRKG1, CENPI, RUVBL1, BRSK1, MND1, STK32C,
CCNH, PRKD3, STK17B, PIF1, RFC4, NEK3, ANKLE1, CAPRIN1, E2F2, HRAS, RMI2, EIF4EBP1, LIG1, ULK3, BRCA1, HERPUD2, CELSR2, CCNO, H1-8, MED15, SEPTIN7, CAMKK1, PRKACA, CCDC77, PSMD1,
PPWD1, CCNP, LYAR, ACVR1, CCNG1, TACC3, TBL1XR1, CDKL1, GEMIN5, PRKAB1, CDK14, SKP2, FMN2, SEPTIN2, THOC1, ASNS, RAD51B, RPS6KB2, CCNT2, MLH3, RMI1, STAT3, SLX4, SFN, TSSK4,
WDR5, CCT7, RAD23A, CDK5R1, RFC5, DLAT, E2F8, ASF1A, RBPJ, HNRNPA2B1, EIF4E, GNB1, TAF5L, ANKRD49, DMWD, TTK, STAG2, NCAPG, SOS1, PRMT5, BABAM1, SEPHS1, RCC2, AGAP7P, PSKH1,
SNX11, HSP90AA1, LMNA, MPHOSPH9, GIN1, NEK5, BECN1, RNF4, TP63, FRS2, TNRC6B, MAP2K3, UBE2C, DGKH, CKAP5, EPHB1, GTF2H2, GTF2E2, MAP4K4, PRC1, PDGFRB, FOXN3, DYNC1H1, LDLRAP1, MTOR,
BUB1B, ATP6V0A2, SP100, PKN1, PMS1, TMX1, HELLS, CEP63, MAP3K13, HSPD1, TRAF2, FGFR4, SMAD4, RND1, KMT5A, SNX6, TTC5, DGKZ, RFC2, DAPK3, PIGM, PRKAG1, TUBG1, SMURF1, CSNK2B,
RAB5A, SMC1A, GSK3A, RBBP4, CDC27, HUS1, XPO1, MLH1, PDSS1, ERCC4, MSH4, CLTC, ANKRD28, RBBP8, CSNK1D, PHB1, PRKX, H3C13, PIN1, DDX3Y, ADGRG2, POLA1, SCYL2, PFAS, ZWINT,
PRIM2, CAMK1D, PGAP2, GTPBP4, EME1, RAC3, CSNK1E, WDR33, PPP1CC, PAN2, SLF1, PLS3, NRBP1, ABCD2, GMCL1, NUP43, MINK1, JAK2, SUMO1, DCLRE1A, ABCE1, PIWIL2, CDKN2A, SART1, GINS3,
CDK2, CDK8, FANCD2, CCNB1, AEN, ZNF148, IRS2, HINFP, COPS5, PRKCQ, POLD1, MAPKAPK3, SYMPK, CDC37, KRAS, RAD50, MKI67, SMC1B, EDC3, RRM2, ULK4, WRN, PDIK1L, FBXO31, WBP2NL,
GEN1, POLE3, RRS1, GINS2, ROR1, POLQ, FKBP1A, PHIP, PRP4K, WRAP53, CDC6, KPNA1, SUMO2, LIMK2, ABL2, NAE1, ALYREF, KIF15, RELA, CCNYL3, MCM7, PML, PRDX2, ENO1, HMGB1,
MCM10, PSME3, PRKACB, SYCE2, CDCA4, WNT16, SPAG5, L3HYPDH, SKA3, ERCC2, DNAJA4, MAP3K9, DLGAP5, DNAJA1, CCND1, MAD2L2, BAZ1B, CSNK1G3, PPP2R5C, H2AZ1, MRE11, RNASEH2A, DCAF1, FGF10, RAD54L,
TP53RK, CBX5, PHKG2, NUSAP1, TESK2, MAPK3, RPS3, PRDX1, WDR1, RND2, HMGA1, PSMD11, FKBP4, SGK1, BCL2L14, XRN2, RHOC, LARP4, MAP3K21, LIG3, RNF168, RPRD1B, CD44, RIPK2, IRAK3,
CISD2, PSMA4, BTRC, SPC25, RPS6KA1, SMC2, PSKH2, ANAPC4, EIF2AK4, CDK3, DNAJA3, PTK2B, MEIOB, SET, NCAPG2, TAF1L, REPS1, NABP2, FANCL, TP53BP1, ENAH, EIF3I, ANAPC7, NSMCE1, CDK11A,
NCAPH, UTP18, MAST3, PTGES3, CSNK1G1, CSNK1A1L, BLM, MSH2, EGFR, IKBKE, USP10, MCM6, MRPS35, NUP62, PMS2, DYRK1B, NUCLEOLIN, STK4, PLK2, MAP3K4, MCM5, TOP2A, DEDD, UBR7, NOTCH2,
ORC4, XRCC3, RBM38, GRK6, THOC3, PWP2, MORF4L2, TFAM, MAP3K11, CAMK2A, RDM1, STAT5B, HAUS2, POLE2, SLC30A9, TSSK1B, ORC5, STRN, MYC, TRIB2, EMSY, PRKCA, HTATSF1, UBE2A, PRPF4,
CDK7, MAP4K3, VCP, RABL3, IRS1, NCAPD3, AURKA, MSH3, CREBBP, CCNY, CCNE2, CDK17, PWP1, DDX31, ESPL1, DDR2, PRMT3, TYMS, CCT3, STK31, RAB1A, RSF1, TTF1, FANCG, KIF11,
MCPH1, EYA2, MCM8, GTF2H4, STAT5A, IRAK4, GFPT1, WDR43, RBX1, PAFAH1B1, MAK, IGF1R, FOXM1, RPA3, MAPK1, SRSF1, CDC20, DYRK4, MAST4, MAP2K7, PRKY, TP53, ILF2, DCLK3, TNIK,
GNAQ, AFG2A, RECQL4, CETN2, MPLKIP, GRK5, SMAD3, HSPA8, SCRIB, CUL4B, ESCO2, NUP37, XPC, CUL4A, POLD2, PPP1R2, RAD51AP1, PSMD14, PPP1R12A, RUVBL2
